Gene list: r1 part of basomedial reticular formation
Species: Mus musculus
Database: Enrichr library Allen Brain Atlas
Set type: genes expressed above or below the brain average in a brain structure
Resource: http://www.brain-map.org/

Up-regulated or higher (301):
Anxa4, Wfdc8, Gucy2f, ADH1C, Nod2, Csf1, Timd4, Ccnb1, Cnr2, Ptger2, Nfkb2, Il22ra1, Vwa1, Brdt, Mettl15, Tssk4, Surf6, Pdcl2, Vcl, Pld1, Upk3b, Ppm1n, Ehf, Foxf1, Suv39h2,
Nsun4, Iqcj, Cpm, Slc40a1, Usp50, Zfp618, Carhsp1, Ntsr1, Cog8, Ldoc1, Nlrp6, Camp, Dcp1b, Or5a1, Slc7a5, Cox4i2, Blmh, Plin3, Mitd1, Isl2, Prr11, Ddc, Gbp2, Slc17a8, ZNF558,
Slc17a2, C16ORF62, Nkain4, Myom1, Clec5a, Insig1, Ifit1, Slc27a3, Chrm5, Gsta3, Fgf3, Hgd, Zpld1, C11ORF86, Fbp2, Tmem63a, Gpr55, Recql4, Rab8a, Afp, C10ORF82, Spp1, Vipr2, Cdc50b, MMP23B,
D2hgdh, Plxnb3, Gpt2, Shcbp1, Lpar1, Eno4, Crx, Dnajc5g, Ripk3, Kank4, Fam47c, Crybg2, Brca2, Mfsd2b, Chrna5, Slc46a2, Cd180, Aldh1a1, S100a16, Hhat, Tubb4a, Dnajc25, Chaf1a, Cish, Dpy19l2,
Teddm1a, Chtf18, Mia2, Clrn3, Rgn, Cabp4, Trim50, Exd1, Odf4, Eef1d, Nupr1, Tacr3, Gpat2, Gfap, Pip, Fcf1, Tph2, Cd320, Ugt8a, Slc25a13, Ccdc158, Kdm2b, Or4q3, Ptger4, Gstm1,
C15ORF48, Nup133, Foxa1, Steap4, Pi15, Ikzf1, Nox3, Ntf3, Ppil3, Akr1b10, Phospho2, Gucy2c, Sycp3, Shkbp1, Casp8, Ywhaq, Map2k4, Gch1, Gpr65, Pafah1b3, Itpkc, Plekhg3, Or52h1, Rbbp8, Lep,
Tbx21, Nsun6, LOC728637, Il2rg, Mpo, Chaf1b, Atm, Tshr, Bard1, B3gnt8, Slc6a4, Crabp1, Shroom1, Cxcl12, Cd3g, Ino80c, Tespa1, Aspn, Tmem38b, Tex11, Hoga1, Tmc1, C1qtnf6, Ggcx, Slc23a3,
Nkg7, Cpa1, Serpini2, Pdilt, Unc5b, Tonsl, LOC100129520, Pax7, Bbs5, Ube2g2, Tfap2d, Tmem132c, Gjb1, Lrrc3b, Uxt, Selenop, Fmnl3, Fmo2, Slc25a41, Plod1, Il27ra, Chrnb3, Slc16a12, Elovl1, Zfp354a,
Stat2, Reg3a, Dapk2, Tslp, Fgd5, Nudcd1, Letmd1, Ptpru, Rida, En2, Sncaip, Slc6a3, Anln, Otp, Ntn1, Vwf, Slc10a4, Plb1, Gnat2, Or1l8, Kcnd3, Anxa1, UGT2B28, Pgghg, Fgd6,
Fa2h, ZNF726, Cdc6, Crispld2, Rraga, Omp, Slc22a3, Gatm, Lix1, Lss, Vav1, Mtrr, Thbd, Cdh23, Cst11, Gpr37, ZNF384, Gltp, Gjb3, Gls, Ttf2, Kbtbd12, Or6n1, Vsx2, Trim7,
En1, Smarca4, Slain2, Rbpms2, Cryba2, Zfp551, Pcdhb16, Slc18a2, Efcab5, CSHL1, Raver1, Nde1, Nt5e, Mospd3, Usp39, P2rx5, Twist2, Nyx, Padi2, Chrnb1, Pabir2, Maob, Asb1, Sema4d, Cryba1,
Pirb, Muc6, Spa17, Disp1, Igfals, Pms1, Slc23a1, Lrrc69, Scn9a, Klk6, Cdca7, Dbx1, Slc16a3, Nup42, Prr5l, Cnn1, Zkscan17, Slc25a43, Lrrc18, Rtn4ip1, Tnfrsf11b, Sec24a, Neurog3, Prr5, Fam184a,
Spem1

Down-regulated or lower (300):
Trim11, Gpat4, Itpa, Irx4, Ube4b, Nek3, Orc2, C1ORF146, Dlg5, Kdm5c, Pgap4, C19ORF10, Dsg2, Tardbp, Homer3, Timm13, Dnhd1, Slc35f3, Or6k2, Pheta2, Nrg3, Npy, Axin2, Dusp18, Pde7b,
Wnt10a, Taf8, Usp47, Zfp366, Vegfc, Vps45, Oxnad1, Shc4, Snrpa1, Sh3rf2, Wnt7a, Bag4, Gramd4, Cdk12, Prr15l, Ppp3ca, Ptbp1, Hcfc1, Baz1a, Ticam2, Rapgefl1, Plk4, Serpinc1, Bbip1, Phrf1,
Fndc3b, Rnf146, Gkn1, Cenpp, Dbx2, Zfp335, Syt10, Dennd1a, Mdfic, Eya2, Ska1, Fkbp5, Zfp451, Exoc8, Ppt1, Stoml2, Atp13a5, Cnfn, Rrn3, Pcdha12, Sec24c, Metap2, C9ORF50, Gnl1, Glipr2,
LTO1, C10ORF128, Xpa, Dhx40, Crtc1, Tnfrsf13b, Ltbr, Dsc2, Vmp1, Hdhd5, Fxr2, Cuedc1, C2ORF49, Tbl1x, Pcgf5, Tomm34, Nek7, Mmd, Adam21, Pkp2, Mphosph10, Por, Rrp9, Brd2, Dytn,
Astn2, Ier5l, Plcb2, Yipf3, Trat1, Cnot8, Arl4a, Prdm15, Hsf1, Drc5, Figla, Sorbs1, Cop1, Zfp365, C1ORF112, Ccdc59, Ndufb11, Fam81a, Glg1, Vsig4, Pcdh7, Fstl4, Atp13a1, Map3k14, C7ORF25,
Zfp524, Usp36, Huwe1, Sesn3, Ppp5c, Nell2, Zc3h3, Enoph1, Adam11, Limk1, Ift172, Notch1, Calhm6, H2ac25, Klk12, Grm7, Gabrg3, Pramel13, Slc68a1, Ganab, Gdf6, Sertad1, Cpa3, Ankrd13c, Fbxo36,
Stag3, Slc41a1, ZNF43, Zfp385a, Rapgef4, Vsig10l, Tdrd6, Reln, Txk, Fuz, Wnk4, Runx1t1, Gabra5, Kctd16, Cpped1, ZNF616, Csad, Sra1, Klk10, Zdhhc17, Mstn, Hivep3, Kcnk18, Fezf2, Rab39b,
Arhgef17, Pkd1, Prrg3, Yipf1, Zgpat, Bahcc1, Psmd9, Mthfs, Fras1, Setd5, P3h3, ISY1-RAB43, Gspt2, Psmd8, Nr4a3, Mtmr3, LOC728763, Adgrl3, Zfp804a, Usp28, ZNF7, UGT2B7, Igfn1, Ciz1, Insm1,
Ubtf, Usp13, Ociad2, Dot1l, C9ORF173, Riok3, Mdga2, Tmtc1, Dnai3, Ccdc57, Il18rap, Arid5a, Pcdhga1, Zcwpw1, Rab3d, FCGR1A, Nqo1, Cox7a1, Trrap, Grpr, Ppdpf, Ctnnb1, C1ORF86, Glyr1, Rev1,
Arl16, Gfod2, Nek11, Hlf, Sf3a3, Uhrf2, Gigyf2, Rev3l, Hes5, Il7, Gins2, Pdlim5, Arhgef19, Plagl1, Arpc5l, Stxbp5, Slc31a2, Rcc2, Stac, Ppp1r42, Mzf1, Tmem215, Raver2, Gripap1, Myo7a,
Lingo3, Csnk1a1, Snai2, Foxk1, Prrg2, Plk5, Myo9b, Phactr2, Tcf20, Ccng1, Cnbp, Ap4s1, Or52j3, Dennd4c, Mafb, Btbd9, Casp3, Adam15, Rapgef1, Usp46, Klf12, Slc12a9, Eif2a, Robo3, Sack1a,
Pex6, Hif1an, Sec24d, Heatr1, Srsf7, Cdh12, Nsd1, Ccdc146, Ssu72, Dcaf1, Qsox2, Capg, Wdfy1, C9ORF117, Inpp4b, Acap3, Spock1, Nrg2, Ttll10, Cd300a, Cdh2, C4ORF47, Gmeb2, Wbp11, Vps25
